Compound: metronidazole
Species: Homo sapiens
Database: DSigDB
Evidence: ChEMBL activity

Targets (1):
- ALDH1A1 (aldehyde dehydrogenase 1 family member A1): Potency 7943.3 nM
